# CISH

Organism: Homo sapiens
Source: miEAA, miRTarBase mature

microRNAs (4):
hsa-miR-150-5p, hsa-miR-26b-5p, hsa-miR-572, hsa-miR-92a-1-5p
